# chief

Organism: Homo sapiens
Source: Harmonizome dataset GeneRIF Biological Term Annotations
Set type: biological term
Association: gene-biological term associations from literature-supported statements describing functions of genes
Measurement: association by literature curation

Genes (17):
AQP4 AVP AXIN1 BHLHA15 CTNNB1 DNASE1 FSHR HGF MKI67 PCNA PKD1 RUNX3 SNAP23 SNAP25 STX1A TSPO VAMP1
